Organism: Drosophila melanogaster
Source: Alliance of Genome Resources disease annotations
Evidence codes: IEA electronic annotation

Associated genes (1):
- Syx1A (Syntaxin 1A): implicated via orthology, IEA based on STX4 (Hsa)

Disease: autosomal recessive nonsyndromic deafness 123
An autosomal recessive nonsyndromic deafness characterized by bilateral severe to profound hearing impairment with onset as early as the first decade of life that has material basis in homozygous mutation in the STX4 gene on chromosome 16p11.
Identifier: DOID:0070670
Synonyms: DFNB123
Parent terms: is a autosomal recessive nonsyndromic deafness
